# cleft palate

Organism: Homo sapiens
Source: Harmonizome dataset DISEASES Text-mining Gene-Disease Association Evidence Scores
Set type: disease
Association: gene-disease associations from automated text-mining of biomedical literature
Measurement: association by text-mining

An orofacial cleft characterized by a fissure of the soft and/or hard palate, due to faulty fusion of the two plates of the skull that form the hard palate. (Human Disease Ontology, DOID_674)

Genes (510):
TMEM54, MSX1, IRF6, SMCP, TBX22, TGFB3, FOXE1, TGFA, TBX1, SATB2, NECTIN1, CRISPLD2, TCOF1, COL2A1, FGF10, BMP4, WNT9B, PHF8, ARHGAP29, VAX1, LHX8, HOXA2, BCL3, KLHL4, EPGN,
PAX9, OSR2, TGFBR1, SHH, TBX10, BHMT2, CLPTM1, NANS, TGFBR2, FGFR2, BARX1, MTHFR, WNT3, H2AC20, H2AC19, H2AC18, MAFB, JAG2, DLX6, AHR, DLX5, FGFR1, GABRB3, SOX9, ASB12,
BPNT2, TFAP2A, NECTIN2, PKDCC, EFTUD2, MSX2, TRMO, ZNF714, DCAF4L2, ZNF431, HMOX2, TGFB2, COL11A2, DCP2, DHCR7, TP63, FGF8, MNX1, BMP2, RARA, SHOX2, MEOX2, NR3C1, MKX, GAD1,
TGFB1, AMER1, OFD1, WNT8A, COL11A2P1, FOXC2, ARMCX5, PTER, HAND2, BMPR1A, PDGFC, GTF3C3, HIRA, FOXF2, HSPB9, MEIS2, ARHGAP11A, MTHFD1, ABCA4, ENOPH1, SMAD2, DISP1, BMP7, GPRASP3, BHMT,
CHDH, F13A1, FUZ, RYK, WNT1, CYP26B1, ADAMTS20, GLB1L2, CHD7, YAF2, SLC35A3, MAMDC2, CRISPLD1, COL11A1, PAX7, APOC2, CPXCR1, ZNF236, SKP1, FGF12, EPHB3, GRID2, PHAX, AKAP8, GPRASP2,
SLC39A3, PTPRS, DMXL1, CHRNG, DGCR2, RUNX2, BMP3, DLX3, SPRY1, IHH, STK32B, PAX3, HSPA12A, SPRY2, SMC1A, CDKN1C, SNAI1, SMC5, AXIN2, FBXO11, HOXA1, FLNB, NXF3, WNT5A, CHRFAM7A,
PYGO1, LIG3, SP8, DUX4L4, DUX4L9, GOLGB1, PDS5A, MBTPS2, RBM10, SCAND3, CORT, GPRASP1, HSPA13, ETV5, DLX1, FGF1, POLR1C, NOG, ZNF385B, ZBTB12, RASGEF1B, TTC28, ANOS1, GREM1, AMIGO2,
ZNF189, GLI2, WNT11, SALL3, TSHZ1, VCL, FLAD1, GABRA5, SEC31A, PRDM16, C1orf174, RPS25, DACH2, CLPS, FGF9, CPM, CAMKMT, GUK1, HSPA12B, SF3B4, PRRC2A, NOTCH1, BNC1, CYP1A1, DMGDH,
CANT1, TBX3, HSPB3, MN1, CHRD, FGF3, PITX2, SMC2, INSIG1, TMCC1, SUMO1, ADAMTS9, NBPF1, GLI3, HEMGN, PTPRF, SLC39A1, PTCH1, CHRND, CCDC85B, NIPBL, PITPNB, MYL4, CHRM5, FBN2,
MYH4, APPL1, MYO1B, FAM120C, PERP, VAX2, RPL5, RAB33A, EPHB2, MYH9, WNT10A, TBX19, TRIM71, TIAL1, CAPZA1, COL9A1, GAS1, PIAS1, RPS14, GDF11, PDS5B, CASK, FILIP1L, FST, TWSG1,
GRHL3, HOXC5, MEOX1, WNT3A, FOXF1, HMX1, SC5D, PLCL1, PVR, ODF1, CAMK2D, PHC1, ALX3, SELENOH, ANXA6, TGFBR3, IGSF1, EN2, MTR, LEFTY2, SCD5, FGFR3, PLCB4, SLC30A5, RSPO2,
MYH14, SMAD4, BNC2, WDR1, ACVR2A, HNRNPD, SLC19A1, ALX1, EPB41L1, TMCO1, ZNHIT2, EDN1, ESCO1, CHRNA7, PPM1B, EVC, PRKG2, MMP25, PROKR2, DUX4L8, PDGFRA, FLNA, ABHD16A, DLG3, MTRR,
WDR19, RPL35A, SMOC1, TGIF1, PYGO2, COL10A1, HOXA3, NUDT9, IKBKG, CELSR1, KIF7, PEBP1, NXF2B, MTHFS, NXF2, LHX6, TCN2, KAT6B, FGF7, PCYT1A, PREPL, KDM6A, SNAI2, SMAD5, KIF27,
WNT9A, DUSP22, IGF2R, GABRA6, MID1, UBA52, ACAN, FUT3, RPS17, ELP4, ARNT2, RPS24, SIK2, SLC30A4, FGF4, GPC3, UFD1, DPH1, ARNT, ASXL2, DHCR24, ROR2, EFNB1, B3GLCT, DCN,
PCNA, CKAP4, SOSTDC1, GNAI3, GAS2, FBN1, ARVCF, JARID2, PRICKLE1, CCDC26, TARP, ELSPBP1, ATP10A, BMPR1B, HOXB2, SPON2, VARS1, GLYAT, MYF5, CLPP, FAF1, LEFTY1, ARHGEF9, WTIP, MTHFD1L,
BCS1L, SEPTIN9, FOLR1, SLC32A1, SPINT2, GSTM1, REXO1L1P, G0S2, PROK2, NDUFAB1, TBX4, ITGB5, SIVA1, KRT14, RPL11, MMP24, ANXA8, NEUROG2, GOSR2, AFDN, CDH1, TYMS, ANXA1, RPS19, TWIST1,
SMAD3, PIAS2, CRHR1, HIC1, TACC1, ACTB, SPP1, ZEB1, MCM8, COL8A1, SLC2A10, ESX1, PDSS2, FRK, DLG1, SPARCL1, HSPB2, HOXB3, CREB1, FGFBP1, KLF9, MYH10, TFAP2C, KRTAP1-3, KRTAP1-1,
RMI1, KCNJ2, CHN1, ACTG1, CSHL1, SRY, FGF17, SLC3A1, BBS7, DENND2B, FOXG1, SDC3, FOXQ1, PRAMEF20, GAD2, IGF2, TNC, CYFIP1, DLX4, CBS, WNT6, NLGN1, EVC2, PDZD2, CNTN1,
SCNN1D, SPEN, SPG7, SKI, SLC5A2, PYM1, TNKS2, NELL1, MYH6, EP300, THADA, A1BG, TRPM3, GLG1, BIN3, GJA1, DDX5, PGM1, VANGL2, CDC27, DVL3, CHKA, ISL1, FSTL3, KDM6B,
GLB1, GUSB, RAI1, IFT88, CITED2, UBE2K, ALDH1A3, KIF3A, KAT5, OSGEP, SLC30A1, TIMELESS, MMP28, TAC3, COL5A2, MAP3K7, HRAS, LEF1, MACF1, HBP1, PKP1, INHBA, GJD2, RNF34, SOX11,
MAPK10, EFEMP2, DMRTA1, FN1, NCS1, PQBP1, RARG, DVL2, CSMD1, BMP5
